Pathway: lipoate biosynthesis and incorporation I
Species: Mus musculus
Database: MouseCyc, ConsensusPathDB

Genes (1):
- Lias (lipoic acid synthetase)
